Compound: apomorphine
Species: Homo sapiens
Database: DSigDB
Evidence: approved drug, PubChem bioassay activity

Targets (19):
- DRD4 (dopamine receptor D4): EC50 0.0043 uM; Ki 0.0089 uM
- HTR2A (5-hydroxytryptamine receptor 2A)
- TDP1 (tyrosyl-DNA phosphodiesterase 1): Potency 1.8837 uM; Potency 2.9855 uM; Potency 3.7586 uM; Potency 5.9569 uM
- DRD1 (dopamine receptor D1): EC50 0.0257 uM; EC50 0.052 uM; Ki 0.072 uM; Ki 0.29 uM
- AHR (aryl hydrocarbon receptor): AhR Potency (uM) 2.66032 uM; Potency 5.9557 uM
- HTR1A (5-hydroxytryptamine receptor 1A): Ki 0.296 uM
- HTR2C (5-hydroxytryptamine receptor 2C)
- CYP2D6 (cytochrome P450 family 2 subfamily D member 6 (gene/pseudogene)): Potency 12.5893 uM
- MAPT (microtubule associated protein tau): Potency 17.7828 uM; Potency 19.9526 uM; Potency 22.3872 uM
- SLC22A1 (solute carrier family 22 member 1): IC50 20.8 uM
- HTR2B (5-hydroxytryptamine receptor 2B)
- DRD3 (dopamine receptor D3): Ki 0.0026 uM; EC50 0.007 uM; Ki 0.01 uM; Ki 0.017 uM
- VDR (vitamin D receptor): Potency 35.4813 uM
- CYP1A2 (cytochrome P450 family 1 subfamily A member 2)
- AR (androgen receptor): Potency 23.9145 uM
- TP53 (tumor protein p53): Potency 6.3096 uM; Potency 25.1189 uM
- NFE2L2 (NFE2 like bZIP transcription factor 2): Ratio Potency (uM) 6.6819 uM
- STK33 (serine/threonine kinase 33)
- DRD2 (dopamine receptor D2): Ki 0.00062 uM; EC50 0.0017 uM; Ki 0.0036 uM; EC50 0.004 uM
